Organism: Mus musculus
Source: Mouse Genome Informatics, Mammalian Phenotype annotations of single-gene genotypes

Genes whose perturbation gives this phenotype (9):
- Atr (ataxia telangiectasia and Rad3 related): Atr<tm1Twgl>/Atr<+> PMID:19504344; Atr<tm1Twgl>/Atr<tm1Twgl> PMID:19504344
- Crybb2 (crystallin, beta B2): Crybb2<tm1Itl>/Crybb2<tm1Itl> PMID:25245288
- Egr1 (early growth response 1): Egr1<tm1Jmi>/Egr1<tm1Jmi> PMID:15265859
- Gadd45a (growth arrest and DNA-damage-inducible 45 alpha): Gadd45a<tm1Ajf>/Gadd45a<tm1Ajf> PMID:10508513
- Mif (macrophage migration inhibitory factor (glycosylation-inhibiting factor)): Mif<tm1Gfr>/Mif<tm1Gfr> PMID:12878730
- Prickle1 (prickle planar cell polarity protein 1): Prickle1<tm1Nue>/Prickle1<tm1Nue> PMID:19706528
- Sptbn1 (spectrin beta, non-erythrocytic 1): Sptbn1<tm1a(EUCOMM)Wtsi>/Sptbn1<tm1a(EUCOMM)Wtsi> PMID:24064296
- Tsg101 (tumor susceptibility gene 101): Tsg101<tm1Mak>/Tsg101<tm1Mak> PMID:11172041
- Ywhae (tyrosine 3-monooxygenase/tryptophan 5-monooxygenase activation protein, epsilon polypeptide): Ywhae<tm1Awb>/Ywhae<tm1Awb> PMID:23071090

Phenotype: decreased mitotic index
decreased number of cells in G2/M phase
Identifier: MP:0004759
Synonyms: reduced mitotic index
Parent terms: is a abnormal mitosis
